negative regulation of unidimensional cell growth
Mus musculus, Gene Ontology annotations

Any process that stops, prevents, or reduces the frequency, rate or extent of unidimensional cell growth, the process in which a cell irreversibly increases in size in one [spatial] dimension or along one axis.

Identifier: GO:0051511
Synonyms: down regulation of unidimensional cell growth; down-regulation of unidimensional cell growth; downregulation of unidimensional cell growth
Parent terms: is a negative regulation of cell morphogenesis; is a negative regulation of cell growth; is a negative regulation of developmental growth; is a regulation of unidimensional cell growth
Regulates: negatively regulates unidimensional cell growth
Aspect: biological process
Evidence codes: IEA electronic annotation; ISO sequence orthology

Genes annotated directly (1):
- Cfl1 (cofilin 1, non-muscle): involved in, ISO; IEA
